TE-9
Homo sapiens, Enrichr library DepMap CRISPR GeneDependency CellLines 2023

Set type: genes whose CRISPR knockout reduces the fitness of a cancer cell line
Resource: https://depmap.org/

Genes (470):
UBE2V1, FUBP1, CRYGD, PSMG1, MRPS18B, LIN37, CD276, MRPS17, SINHCAF, EXOC8, CXXC1, FCGR1A, TSEN34, ST3GAL1, EFR3A, PRPF39, LMNA, HSPA14, PET117, POLR1G, TADA2A, THOC6, QRSL1, STEEP1, NOA1,
SHLD2, CASC3, MRPL19, XRCC2, PDZK1IP1, MCMBP, EPOP, SUMO2, PSTK, SSBP3, RGP1, MRPL14, HNRNPUL2, MRPS2, RAB6A, PRRC2A, SPRR1B, H3C4, SLC25A26, PAK2, SCG5, AP1G2, CHTF8, BOLA3, NDUFA8,
OST4, UQCR11, WARS2, KRTAP5-3, CABP4, GPI, YPEL1, TIMM17A, MRPL18, MTERF3, UBE2Z, ANKRD65, GET1, ANKRD49, METTL17, C3orf38, EXOC4, PDCL3, UBAP2L, FARS2, GMNN, SLC39A10, PDSS1, CKAP2L, AGAP2,
TAFAZZIN, STX4, RPL6, MAP3K11, RIPK3, PDZK1, NFKBIA, FOXRED1, PGLS, C18ORF21, METTL1, ADAT3, PHGR1, RARS2, RAPGEFL1, SLC3A2, RTN4IP1, AKIRIN1, TBX10, OMA1, CUL2, GTPBP8, SNRPD3, MRPS26, PRORP,
PABIR1, POLG, CAND1, AIFM1, FGF4, KXD1, WDR48, NGRN, MRPL46, CEP295, PPA2, FAAP20, PPP6R3, RPS10, CXCL2, INHBE, ATP5ME, METTL15, CLPP, C1QBP, PRDX1, CIT, ERBB3, KIAA1143, PSME2,
NDUFS2, NDUFB1, TYRO3, MRPL1, CARS2, MRPS35, UBC, STAMBP, C17orf58, ATP5MG, ATP5PF, H2AC25, FDX1, CHKA, ACACA, KRTAP5-1, RSAD1, SIVA1, CHCHD5, RPRD2, SCYL1, NDUFA2, TEKT2, FGF19, MRPL54,
KRAS, NME6, GLRX5, CXADR, DICER1, MRPS25, THRAP3, PPME1, TRNAU1AP, GLMN, WDR36, GON4L, MRPS15, CHCHD3, DHX30, MRPL47, LSM14A, RELA, SMG1, ERBB2, MRPL58, CNOT9, CENPX, COQ10B, FLII,
NDUFAF4, DEPDC1, NDUFA5, NDUFB6, CYC1, MPHOSPH8, C2orf68, RDM1, RPUSD4, RNF31, MRPL3, RPS2, TUBB4B, WDR70, UQCRQ, H3C11, PLEKHM1, MRPS27, TOR2A, CDK2AP2, STARD7, NDUFB8, TLN1, UQCR10, SMARCA4,
RPL7L1, VPS45, MIPEP, MRPL50, ISYNA1, TRMT10C, ZNF143, CHTF18, SLC30A9, ANO1, RNF212B, REXO2, MRPS31, ATP23, NUP58, MRPS18C, PCM1, RPL35A, MTRFR, OR7G2, IMPDH2, CCDC137, LGALS9B, TXNRD1, CUL4B,
VOPP1, HK2, MLX, MRPL9, C1D, PCNX3, UBIAD1, SAP130, SPTSSA, ZC3H13, ZFX, CCDC6, KIF2C, OTUD5, PPP1R3E, PITPNM1, PDCD6IP, COA7, TFAP4, TIMM8A, NDUFS1, ATP5MC1, HSF1, FADD, NISCH,
COX4I1, RPL21, RANBP1, RPL36A, NSUN4, ITGB1, CLPX, LCE1F, MT1G, PRDX3, MRPS30, UBR5, PEF1, YWHAZ, GRSF1, SPINT1, ANXA8L1, MRE11, TMEM165, HSD17B10, COXFA4, DEFB129, NDUFB4, CMIP, MRPL48,
GCN1, TMEM11, DSCC1, HARS2, DPPA3, LSM12, TMEM53, INTS4, YPEL3, RPRD1B, RRN3, GFM1, EARS2, TBC1D10C, BIRC2, RHBDF1, KRT8, ERAL1, MTG1, VCL, COA5, MTRF1L, UBE3D, PRDX2, TXNDC9,
MRPL23, NAA35, FOXO3B, DMAC1, TSLIG3B, DDX28, PEX11B, GP1BB, GPATCH1, COQ2, STXBP3, RASGRP2, KLF5, MAP1LC3B, PTCD1, RPL15, EEF1A1, EIF1AY, BRMS1, ARMC10, POLQ, NDUFA6, TWNK, PRKRIP1, JMJD6,
TEFM, CNOT2, DHX29, IHO1, KDM8, ARPP19, MRM3, RNF123, ZNF593, IMMT, KCNK7, UBA6, MRM2, KATNB1, FIS1, MRPL13, TOX4, KIF18B, RHOA, ELOF1, SLC2A1, CACNB3, LARS2, TMEM242, C9orf78,
DROSHA, CTTN, HUS1, MRPL24, LAMTOR4, POLG2, NDUFB2, DNLZ, NME2, RPL23A, PDCD5, BCS1L, IBA57, SFR1, MRPS7, FAM50A, MARK2, TUFM, GNAQ, SAMD4B, LCN15, H4C5, PDE12, GOT2, KIF14,
MARCHF9, PTAR1, PYURF, PARL, LTB4R2, KRTAP21-1, PC, SDHAF2, SETD2, SPAG5, RB1CC1, RPL13A, MRPL12, MRPL20, CSDE1, RCC1L, LCE2C, TEN1, CDK6, LAP3, TRAF2, ABHD11, NASP, RBM23, NDUFC1,
RPUSD3, CACYBP, SLC35B2, REV3L, FASTKD5, RABIF, UBE2S, KCNJ9, MRPS28, AMBRA1, TAF1D, MRPS6, RCOR2, TNPO1, WWTR1, HNRNPA1, CIP2A, CAMLG, TACC3, TRUB2, BIRC6, SERF2, MRPL15, HECTD1, LLPH,
RBSN, ARHGEF7, SOWAHC, RRAGA, RMND1, PCGF2, CCDC12, COX18, NPM1, GTPBP10, MRPL28, WAC, NDUFA13, SLC25A41, PPARGC1B, CCDC51, RPSA, HAPSTR1, RBM10, RNF168, EHMT2, COX5B, RSPH9, POLR2M, MRPL44,
MRPL16, MYBL2, ZW10, EPC2, COX11, MRPL2, MRPS9, XYLT2, TKT, QRICH1, MICOS10, AARS2, ENO1, PARN, RMI2, PUM1, TSGA10IP, UQCRB, KMT5B, MRPL17
